# oxidoreductase activity, acting on metal ions

Organism: Danio rerio
Source: Gene Ontology annotations
Aspect: molecular function
Evidence codes: ISS sequence or structural similarity

Catalysis of an oxidation-reduction in which the oxidation state of metal ion is altered.

Genes annotated directly (1):
- zgc:163022 (zgc:163022): enables, ISS (has input iron(3+))

Further genes annotated to more specific terms (11):
- cyb561a3b (cytochrome b561 family, member A3b)
- mtrr (5-methyltetrahydrofolate-homocysteine methyltransferase reductase)
- hephl1a (hephaestin like 1a)
- cyb561a3a (cytochrome b561 family, member A3a)
- steap3 (STEAP family member 3, metalloreductase)
- mmachc (metabolism of cobalamin associated C)
- steap4 (STEAP family member 4)
- hephl1b (hephaestin like 1b)
- fxn (frataxin)
- fthl30 (ferritin, heavy polypeptide-like 30)
- cybrd1 (cytochrome b reductase 1)

Identifier: GO:0016722
Parent terms: is a oxidoreductase activity
Child terms with annotated genes: oxidoreductase activity, acting on metal ions, NAD or NADP as acceptor (4); oxidoreductase activity, acting on metal ions, oxygen as acceptor (4); transmembrane ascorbate ferrireductase activity (3)
